Severe postnatal growth retardation
Homo sapiens, Enrichr library DisGeNET

Set type: genes associated with a disease
Resource: https://www.disgenet.org

Genes (23):
ASXL3, CPLX1, CTBP1, EMG1, ERCC8, FGFRL1, GNPTAB, HDAC8, IGF1, KMT2A, LETM1, LHX4, NIPBL, NSD2, POU1F1, RAD21, RPL10, SETD5, SHPK, SMC1A, SMC3, TBC1D20, TSHB
